# Cerebro-costo-mandibular syndrome

Organism: Homo sapiens
Source: Enrichr library Rare Diseases AutoRIF ARCHS4 Predictions
Set type: genes associated with a disease
Resource: https://amp.pharm.mssm.edu/geneshot/

Genes (200):
PSMB7, NOB1, MRPL21, EEF1E1, DTYMK, MCM7, SLC16A1, RPL39L, SSB, ATP5MF, CDC123, TIMM10, MRPL14, RCC2, RPL36, SNRNP25, CENPW, H2AZ1, RPL29, TOMM22, EBNA1BP2, ATP5MC1, PSMB2, MCM2, BANF1,
RAN, RPS15, PARP1, AHCY, SIVA1, NME2, PSMA2, POP7, RANBP1, TUBG1, SKA3, ADSL, SERBP1, TIMM8B, C9, MIS18A, PSMG1, L1TD1, MRPS15, MRPL11, POU5F1B, UQCRH, CCT3, GAR1, CDC25A,
PHB1, TOMM6, COX6A1, FEN1, COA4, PPIA, PTMA, CCT6A, TRMT112, RTRAF, AIMP2, ERVMER34-1, PDCD5, RP11-486M3.3, PARK7, SLC7A3, USP44, PSAT1, TERF1, SCARB1, NASP, ZFP42, APRT, PSMA4, CYP17A1,
DDT, LSM4, CKS2, SNRPD2, STOML2, CTPS1, TMEM97, PRMT1, GINS1, MAD2L1, LIN28A, NME1, SNRPC, MDH2, TMA7, ZSCAN10, LYAR, PSMA7, HMGB3, FBL, AURKB, PHC1, RBPMS2, CHCHD1, MSH2,
RUVBL1, TIMCC, POLR3G, SNRPA, RPL27, SEPHS1, CKS1B, VRTN, PAICS, MYBL2, MIF, IMPDH2, PGAM1, HSPD1, LOC102724560, PSMB6, SNRPG, NDUFAB1, RP11-240B13.2, GMNN, CDC20, MRPL12, MCM4, EIF3I, TIMM13,
SNRPD3, MCM5, LSM3, CNMD, CCT7, HNRNPF, PSMB5, RPL35, HNRNPAB, C1QBP, PSMB1, CCDC86, TRIM71, LDHB, GINS2, LSM7, RNASEH2A, TOMM5, CDC6, NPM1, PFAS, SSBP1, SNRPD1, SNRPA1, MGST1,
MRPL51, STRA13, RPS10, KNOP1, LARP7, AURKAIP1, MRPL37, XRCC5, C13orf42, GPATCH4, APEX1, UGP2, CYP2S1, WDR77, RPL18, POLR2I, AOX1, RCC1, CCT4, MRPS34, CYP21A2, HSPE1, NDUFS5, EIF5A, PA2G4,
MRPL20, RPL36A, CRIPTO, SULT2A1, POLR2E, NDUFS6, CHAF1A, NOP10, MCM3, C8A, PHGDH, UNG, CYP11A1, EIF4EBP1, BTF3, POLR2F, NHP2, SLIRP, ILF2, ADRM1, PRDX1, MAD2L2, ATIC, PRDX6, MTHFD1
